glyceraldehyde-3-phosphate dehydrogenase (NAD+) (phosphorylating) activity
Rattus norvegicus, Gene Ontology annotations

Catalysis of the reaction: D-glyceraldehyde 3-phosphate + phosphate + NAD+ = 3-phospho-D-glyceroyl phosphate + NADH + H+.

Identifier: GO:0004365
Parent terms: is a glyceraldehyde-3-phosphate dehydrogenase (phosphorylating, [NAD(P)+] ) activity
Aspect: molecular function
Evidence codes: IBA biological aspect of ancestor; IDA direct assay; IEA electronic annotation; ISO sequence orthology

Genes annotated directly (4):
- Gapdh (glyceraldehyde-3-phosphate dehydrogenase): enables, IDA PMID:15720133; IDA PMID:15951807; IEA; IBA; 1 more
- Gapdhl6 (glyceraldehyde-3-phosphate dehydrogenase like 6): enables, IEA
- Gapdhs (glyceraldehyde-3-phosphate dehydrogenase, spermatogenic): enables, IEA; IBA; ISO
- Mir100hgl (Mir100 Mirlet7a-2 Mir125b-1 cluster host gene like): enables, IEA

Genes annotated directly: enables, IEA; IBA (14):
- LOC108352348
- LOC134481589 (glyceraldehyde-3-phosphate dehydrogenase-like)
- LOC134483923 (glyceraldehyde-3-phosphate dehydrogenase-like)
- Gapdhl2 (glyceraldehyde-3-phosphate dehydrogenase like 2)
- ENSRNOG00000066746
- AABR07071101.1
- LOC134480898 (glyceraldehyde-3-phosphate dehydrogenase-like)
- AC110981.1
- LOC120096209 (glyceraldehyde-3-phosphate dehydrogenase-like)
- AABR07028748.1
- LOC120101714 (glyceraldehyde-3-phosphate dehydrogenase-like)
- LOC134480667 (glyceraldehyde-3-phosphate dehydrogenase-like)
- Gapdhl10 (glyceraldehyde-3-phosphate dehydrogenase like 10)
- Gapdhl3 (glyceraldehyde-3-phosphate dehydrogenase like 3)
